Gene set: Regulation of Fertilization (GO:0080154)
Species: Homo sapiens
Database: Enrichr library GO Biological Process 2026
Set type: genes annotated to a Gene Ontology biological process
Resource: http://www.geneontology.org/

Genes (9):
- PRDM9 (PR/SET domain 9)
- LHFPL2 (LHFPL tetraspan subfamily member 2)
- FAM170B (family with sequence similarity 170 member B)
- PRSS37 (serine protease 37)
- CFAP69 (cilia and flagella associated protein 69)
- CCDC87 (coiled-coil domain containing 87)
- INTS13 (integrator complex subunit 13)
- RNASE10 (ribonuclease A family member 10 (inactive))
- PLCB1 (phospholipase C beta 1)
